Phenotype: chemical compound accumulation: increased (ceramide)
Species: Saccharomyces cerevisiae S288C
Database: Saccharomyces Genome Database phenotype annotations
Parent terms: is a chemical compound accumulation: increased

Genes whose perturbation gives this phenotype (7):
- AUR1 (inositol phosphorylceramide synthase): conditional, classical genetics, permissive temperature (30°C) PMID:16847337
- CHO1 (CDP-diacylglycerol-serine O-phosphatidyltransferase): null, classical genetics, ~4-fold increase in cellular ceramide levels PMID:41474610
- CSG2 (mannosylinositol phosphorylceramide synthase regulatory subunit): null, classical genetics PMID:15070751
- ELO3 (fatty acid elongase ELO3): null, classical genetics, similar results for long-chain bases (LCBs) and inositol phosphorylceramide (IPC) PMID:20182505
- SEC14 (phosphatidylinositol/phosphatidylcholine transfer protein SEC14): conditional, classical genetics, elevated temperature (37°C), phytoceramides and dihydroceramides; 3 to 4-fold increased PMID:18753406
- SIT4 (type 2A-related serine/threonine-protein phosphatase SIT4): null, classical genetics, very long chain ceramides (C24 to C26) PMID:28988886
- SVF1 (Svf1p): null, classical genetics, increased levels of the major ceramide CER44:0;4 and the ceramide CER44:0;3 PMID:36897280
